Phenotype: decreased level of early meiotic gene mRNA during cellular response to copper ion starvation during meiotic cell cycle
Species: Schizosaccharomyces pombe
Database: PomBase single-locus phenotype annotations
Description: A cell phenotype in which the amount of RNA transcribed from early meiotic genes measured in a cell is lower than normal during a cellular response to copper ion starvation during the meiotic cell cycle. Early meiotic genes are normally transcribed during pre-meiotic S phase and recombination.
Identifier: FYPO:0006147
Synonyms: decreased level of early meiosis gene mRNA during cellular response to copper ion starvation during meiotic cell cycle; decreased level of early meiotic gene RNA during cellular response to copper ion starvation during meiotic cell cycle; decreased level of early meiotic gene transcripts during cellular response to copper ion starvation during meiotic cell cycle
Parent terms: is a decreased RNA level during meiotic cell cycle

Genes whose perturbation gives this phenotype (1):
- cuf1 (Cu-sensing transcription factor Cuf1): cuf1delta (deletion, Other) PMID:24569997
